# primary heart field specification

Organism: Bos taurus
Source: Gene Ontology annotations
Aspect: biological process
Evidence codes: IEA electronic annotation; ISS sequence or structural similarity

The process that results in the delineation of a specific region of the lateral mesoderm into the area which will form the primary beating heart tube. In mammals the primary heart field gives rise to the left ventricle.

Genes annotated directly (2):
- WNT5A (Wnt family member 5A): involved in, IEA
- MEF2C (myocyte enhancer factor 2C): involved in, ISS

Identifier: GO:0003138
Synonyms: FHS specification; first heart field specification
Parent terms: is a heart field specification
